# meiosis I sister chromatid cohesion

Organism: Mus musculus
Source: Gene Ontology annotations
Aspect: biological process
Evidence codes: IBA biological aspect of ancestor; IMP mutant phenotype

The cell cycle process in which sister chromatids of a replicated chromosome are joined along the entire length of the chromosome during meiosis I.

Genes annotated directly (2):
- Meikin (meiotic kinetochore factor): acts upstream of or within, IMP PMID:25533956 | involved in, IBA
- Sgo2a (shugoshin 2A): acts upstream of or within, IMP (occurs in spermatocyte) PMID:25533956

Identifier: GO:0010789
Synonyms: meiotic sister chromatid cohesion involved in meiosis I
Parent terms: is a meiotic sister chromatid cohesion
